# regulation of branching involved in ureteric bud morphogenesis

Organism: Homo sapiens
Source: Gene Ontology annotations
Aspect: biological process
Evidence codes: IEA electronic annotation; ISS sequence or structural similarity

Any process that modulates the rate, frequency or extent of branching involved in ureteric bud morphogenesis, the process in which the branching structure of the ureteric bud is generated and organized. The ureteric bud is an epithelial tube that grows out from the metanephric duct. The bud elongates and branches to give rise to the ureter and kidney collecting tubules.

Genes annotated directly (2):
- SIX2 (SIX homeobox 2): involved in, ISS; IEA
- BMP4 (bone morphogenetic protein 4): involved in, IEA

Further genes annotated to more specific terms (17):
AGT, AGTR2, GDNF, GREM1, HOXB7, LGR4, LHX1, MAGED1, NOG, SIX1, SIX4, SMO, SOX8, SOX9, TACSTD2, TGFB1, VEGFA

Identifier: GO:0090189
Parent terms: is a regulation of morphogenesis of a branching structure; is a regulation of kidney development; is a regulation of morphogenesis of an epithelium; is a regulation of animal organ morphogenesis
Regulates: regulates branching involved in ureteric bud morphogenesis
Child terms with annotated genes: positive regulation of branching involved in ureteric bud morphogenesis (16); negative regulation of branching involved in ureteric bud morphogenesis (2)
